Compound: NARATRIPTAN HYDROCHLORIDE
Species: Homo sapiens
Database: DSigDB
Evidence: approved drug, PubChem bioassay activity

Targets (2):
- HTR1B (5-hydroxytryptamine receptor 1B)
- HTR1D (5-hydroxytryptamine receptor 1D)
